# mhci

Organism: Homo sapiens
Source: Harmonizome dataset GeneRIF Biological Term Annotations
Set type: biological term
Association: gene-biological term associations from literature-supported statements describing functions of genes
Measurement: association by literature curation

Genes (26):
- HLA-F (major histocompatibility complex, class I, F)
- MICB (MHC class I polypeptide-related sequence B)
- KLRD1 (killer cell lectin like receptor D1)
- PAK2 (p21 (RAC1) activated kinase 2)
- BST2 (bone marrow stromal cell antigen 2)
- TAPBP (TAP binding protein)
- HIF1A (hypoxia inducible factor 1 subunit alpha)
- TMED10 (transmembrane p24 trafficking protein 10)
- P4HB (prolyl 4-hydroxylase subunit beta)
- AP1M1 (adaptor related protein complex 1 subunit mu 1)
- MICA (MHC class I polypeptide-related sequence A)
- LILRA5 (leukocyte immunoglobulin like receptor A5)
- ICAM1 (intercellular adhesion molecule 1)
- TRA (T cell receptor alpha locus)
- HLA-E (major histocompatibility complex, class I, E)
- B2M (beta-2-microglobulin)
- LILRB1 (leukocyte immunoglobulin like receptor B1)
- JUN (Jun proto-oncogene, AP-1 transcription factor subunit)
- CD8B (CD8 subunit beta)
- PACS1 (phosphofurin acidic cluster sorting protein 1)
- NXF1 (nuclear RNA export factor 1)
- TRB (T cell receptor beta locus)
- CD4 (CD4 molecule)
- CTNNB1 (catenin beta 1)
- MEX3C (mex-3 RNA binding family member C)
- HLA-A (major histocompatibility complex, class I, A)
